Organism: Homo sapiens
Source: Harmonizome dataset HMDB Metabolites of Enzymes
Set type: metabolite
Association: protein-metabolite associations by manual literature curation
Measurement: association by literature curation

Genes (34):
APOA1, APOA4, APOA5, APOB, APOC3, APOE, CD36, CEL, CES1, CETP, CPT1A, CPT1B, CPT2, DGAT1, DGAT2, LIPA, LIPC, LIPE, LIPF, LIPG, LPL, MGLL, MOGAT1, MOGAT2, MOGAT3,
MTTP, P4HB, PLB1, PNLIP, PNLIPRP1, PNLIPRP2, PNPLA3, PNPLA4, SLC27A1

Set: TG(16:1(9Z)/15:0/20:3n6)
Link: http://www.hmdb.ca/metabolites/HMDB48445
